regulation of mirna metabolic process
Homo sapiens, Harmonizome dataset GO Biological Process Annotations 2015

Any process that modulates the frequency, rate or extent of miRNA metabolic process. (Gene Ontology, GO_2000628)

Link: http://amigo.geneontology.org/amigo/term/GO:2000628
Set type: biological process

Genes (7):
- DICER1 (dicer 1, ribonuclease III)
- DROSHA (drosha ribonuclease III)
- HRAS (HRas proto-oncogene, GTPase)
- KHSRP (KH-type splicing regulatory protein)
- NFKB1 (nuclear factor kappa B subunit 1)
- PNPT1 (polyribonucleotide nucleotidyltransferase 1)
- RELA (RELA proto-oncogene, NF-kB subunit)
